# Macrocephaly at birth

Organism: Homo sapiens
Source: DisGeNET, all sources
Class: Finding

Score 0.1 to 0.3 (12):
BIN1, DNM2, MTOR, MYF6, PIK3CA, PLOD1, RYR1, ARID1A, PIGN, PHIP, GATAD2B, MTMR14

UMLS: C1836599
